Organism: Caenorhabditis elegans
Source: Gene Ontology annotations
Aspect: biological process
Evidence codes: IBA biological aspect of ancestor

Genes annotated directly (2):
- rpt-4 (putative 26S proteasome regulatory subunit 10B): involved in, IBA
- T13F2.2 (Putative RNA polymerase II transcriptional coactivator): involved in, IBA

GO term: positive regulation of RNA polymerase II transcription preinitiation complex assembly
Any process that activates or increases the frequency, rate or extent of RNA polymerase II transcriptional preinitiation complex assembly.
Identifier: GO:0045899
Synonyms: positive regulation of RNA polymerase II transcriptional pre-initiation complex assembly; positive regulation of RNA polymerase II transcriptional pre-initiation complex biosynthesis; positive regulation of RNA polymerase II transcriptional preinitiation complex assembly; positive regulation of RNA polymerase II transcriptional preinitiation complex formation; up regulation of RNA polymerase II transcriptional preinitiation complex assembly; up-regulation of RNA polymerase II transcriptional preinitiation complex assembly
Parent terms: is a positive regulation of protein-containing complex assembly; is a regulation of RNA polymerase II transcription preinitiation complex assembly; is a positive regulation of transcription initiation by RNA polymerase II
Regulates: positively regulates RNA polymerase II preinitiation complex assembly
